# sclerosteosis 1

Organism: Homo sapiens
Source: GenCC gene-disease validity submissions

Genes (1):
- SOST (sclerostin): strong (autosomal recessive, Genomics England PanelApp); strong (autosomal recessive, Labcorp Genetics (formerly Invitae)) PMID:6323069 PMID:9463328; strong (autosomal recessive, PanelApp Australia) PMID:17853455 PMID:20301406

Identifier: MONDO:0010016
